Organism: Mus musculus (genes given as human orthologs)
Source: Harmonizome dataset MPO Gene-Phenotype Associations
Set type: phenotype
Association: gene-phenotype associations from phenotyping studies of knockout mice
Measurement: association by various assays depending on phenotype

Genes (31):
- ACE2 (angiotensin converting enzyme 2)
- ADGRF5 (adhesion G protein-coupled receptor F5)
- ATP7A (ATPase copper transporting alpha)
- CSRP3 (cysteine and glycine rich protein 3)
- FSTL1 (follistatin like 1)
- GPC3 (glypican 3)
- GPI (glucose-6-phosphate isomerase)
- GRB10 (growth factor receptor bound protein 10)
- HCK (HCK proto-oncogene, Src family tyrosine kinase)
- HEY2 (hes related family bHLH transcription factor with YRPW motif 2)
- HLX (H2.0 like homeobox)
- HSPB8 (heat shock protein family B (small) member 8)
- IGF2R (insulin like growth factor 2 receptor)
- KIFAP3 (kinesin associated protein 3)
- KLF3 (KLF transcription factor 3)
- LDHA (lactate dehydrogenase A)
- LTBP4 (latent transforming growth factor beta binding protein 4)
- MARK2 (microtubule affinity regulating kinase 2)
- NEK6 (NIMA related kinase 6)
- NFE2L2 (NFE2 like bZIP transcription factor 2)
- NPC1 (NPC intracellular cholesterol transporter 1)
- NPC2 (NPC intracellular cholesterol transporter 2)
- NR3C1 (nuclear receptor subfamily 3 group C member 1)
- PDGFRA (platelet derived growth factor receptor alpha)
- PPARGC1A (PPARG coactivator 1 alpha)
- PTGER4 (prostaglandin E receptor 4)
- SNORD50A (small nucleolar RNA, C/D box 50A)
- SNORD50B (small nucleolar RNA, C/D box 50B)
- SPP1 (secreted phosphoprotein 1)
- TLR4 (toll like receptor 4)
- WWTR1 (WW domain containing transcription regulator 1)

Set: enlarged lung
increased size of the lung compared to controls (Mammalian Phenotype Ontology, MP_0004882)
Link: http://www.informatics.jax.org/searches/Phat.cgi?id=MP:0004882
